Organism: Sus scrofa
Source: Gene Ontology annotations
Aspect: biological process
Evidence codes: IBA biological aspect of ancestor; IEA electronic annotation

Genes annotated directly (3):
- DMC1 (DNA meiotic recombinase 1): involved in, IBA
- MEIOC (meiosis specific with coiled-coil domain): involved in, IEA
- RAD50 (RAD50 double strand break repair protein): involved in, IBA

Further genes annotated to more specific terms (32):
FANCD2 SUN1 C1H14orf39 IHO1 HORMAD2 NCAPD2 HORMAD1 TERB2 SYCE1 TERB1 TEX12 MAJIN NCAPH2 MND1 SHOC1 BAG6 SYCE3 SYCE1L MASTL C1orf146 FBXO47 A0A5G2R093 MEIOB SYCE2 PSMC3IP
KASH5 TRIP13 F1RX69 MEI4 SYCP1 SPATA22 TEX11

GO term: chromosome organization involved in meiotic cell cycle
A process of chromosome organization that is involved in a meiotic cell cycle.
Identifier: GO:0070192
Synonyms: chromosome organisation involved in meiosis; meiotic chromosome organization
Parent terms: is a chromosome organization; is a meiotic cell cycle process
Child terms with annotated genes: homologous chromosome pairing at meiosis (30); synaptonemal complex assembly (15); meiotic chromosome condensation (3); meiotic telomere clustering (5)
